Organism: Homo sapiens
Source: ChEA3 tissue library, cervix
Content: genes co-expressed with the factor in samples of this tissue

Co-expressed genes (300):
AC074141.3, CNR2, GBP1P1, IL1RAPL1, KB-1980E6.2, CACNA1A, PPM1N, RP1-34L19.1, SCUBE1, FAM76A, ABC7-42418200C9.1, EMX2, TRIM72, HMGN1P14, SYCP3, PCNX2, SLC15A1, CCNDBP1, FAM110D, RND1, SLC25A48, RIPPLY3, ZNF66, LRRC37A, GDPGP1,
CACNA1E, AC006509.7, GPR35, RP11-345J4.3, BROX, GNPTAB, SERAC1, LMO3, SPATA4, ZNF578, PPARA, DPP6, NIFKP4, SLC4A1, ALG14, ELAVL3, RP5-994D16.11, CNDP1, UBTFL11, RAB12, U2AF1L4, CDKL1, BAG4, SLITRK1, KLHL33,
EFR3B, DCLRE1C, AMER3, RHD, MIR9-1HG, MS4A10, ADCY9, AFMID, RP11-325O24.5, GPLD1, STK31, OPRK1, CELF5, CTC1, ZNF483, ZNF75A, ZNF333, RPS2P45, RPS3AP46, ZSWIM1, SULT1A1, CD180, PPIAL4G, ENPP1, RP11-154D6.2,
SLC25A42, AC083899.1, SRGAP2B, RP11-628J14.1, PPIL6, CNKSR2, FAM178B, PAX5, SFI1, ICA1L, PDE11A, MYO3B, FOXB1, ZNF320, TBR1, RNASEH2B, GRIA4, USF1, EMCN, BTBD7P1, DOK2, LRRC19, HNF1B, LYPD4, GPATCH2,
C9orf78, TTC39C, SLC26A4, AGBL2, CTD-2062F14.2, SLC60A2P1, AC091493.1, RP11-451G4.2, POU2F3, LLNLF-187D8.1, LRRC4C, ZNF284, ADAMTS18, KLLN, GCM1, PARD6B, ADRB1, RAB2B, ATP8A2, CD3G, RP11-362F19.2, FCGR2A, AC008686.1, ZNF285, ANKS4B,
ASGR1, RP11-503N18.5, KCNMB4, RND2, PSG2, KIF19, FGF8, RP11-93O17.2, SLC41A2, CTD-2165H16.3, NOVA1, HP, CPEB1, TCEANC, FGF18, IPO8P1, FAM234B, SHOX, ZSCAN4, PIGX, MMACHC, TRPM8, LINC03042, SHROOM1, RHOXF2B,
CELF4, FBXL17, SYT14, DAPL1, PLCE1, ARHGAP44, AC004386.4, RBFOX3, MDGA2, CACNA1D, ZBTB20, FAM124A, PCDHB1, LRRC74B, KLK7, ITGAD, RP5-928E24.4, HINT3, C16orf54, AL354828.1, KXD1, PRCP, DPPA4, DAW1, ZNF286B,
SLC23A3, AICDA, LGI1, MARVELD3, CCNC, MON1B, RP11-24B13.2, ZNF652, TNFRSF13C, RP11-266L9.1, RP11-638L3.4, CT45A9, CT45A8, RP11-788M5.3, MTHFD2P1, RNF5P1, HABP2, OR2A2, DNAJB5P1, KRT18P36, MYADML, ZNF683, KLHDC1, ATP5MC2P4, HES7,
ZNF570, BCLAF1P2, HMGN1P16, RP1-203P18.1, ZNF546, RPSAP6, FOXJ1, GAPDHP68, CBX3P9, STAG2, ERBB3, TRIM67, GPM6B, SFTPB, HMGB3P24, PDILT, SCRG1, MIA2, RP11-820K3.2, RP11-1021N1.1, METTL16, HTATSF1P1, RP11-350G24.2, FKBP9P1, ZC2HC1C,
ZNF610, IRX2, ZNF397, ZNF385D, MAST3, SIX3, RP11-475E11.9, SLC35G5, AC079907.1, OR7E5P, OR8X1P, PPBPP1, RP1-276J11.3, RP11-453N3.7, RP11-757O6.7, RP11-962G15.2, RP11-98H4.1, RP4-562D20.2, SNX3P1Y, YPEL5P3, ZNF114P1, RP11-490D19.11, AARS1P1, ABC12-47043100G14.2, ABC9-43961700F1.1,
ABCB10P1, ABHD17AP8, AC002127.2, AC004386.3, AC004866.1, AC005042.1, AC005176.3, AC005357.1, AC005626.3, AC006070.12, AC006133.3, AC006133.7, AC006328.1, AC006335.10, AC006335.6, AC006366.3, AC006390.4, AC006445.1, AC006499.9, AC006987.5, AC006989.2, AC007115.3, AC007274.2, AC007274.5, AC007322.1,
AC007322.3, AC007322.5, AC007322.7, AC007742.3, AC007967.3, AC007967.4, AC008173.1, AC008622.1, AC008641.1, AC008746.10, AC008984.5, AC009121.1, AC009161.1, AC009237.13, LINC03052, AC009237.4, AC009237.5, AC009237.6, AC009491.1, AC009491.2, AC009494.3, AC009892.2, AC009892.5, AC009892.9, AC009947.2

Transcription factor: MIXL1 (Mix paired-like homeobox)
